PMC3307061-onc2011301x21.xls-gene sets-Lim Luminal Progenitor Vs Mature Luminal Up
Homo sapiens, Enrichr library Rummagene signatures

Study: PMC3307061
Set type: gene sets mined from supplementary tables of open-access papers
Resource: https://rummagene.com/

Labelled up (120):
SLC25A51 GNMT HES1 FAM131A CMTM3 MGAM SAMD8 OR2A4 STK26 PDZD8 RNF11 LIMA1 RP2 ABAT SOWAHA PIP4K2A PIP4K2C SERPINI1 CALY AR DNM1L FAM174A IDNK ATF3 TENT5A
FYCO1 GCH1 CAMK1 AGPAT2 CIB1 SIGIRR LONRF3 MIPOL1 KRT10 CZIB SIGLEC15 PRKCD PHYHD1 TP53INP2 MRPS10 RGS12 ZFP36L1 SH3GLB2 OR2A7 PIM3 CYTH1 CAB39L NECTIN2 TPST2 DIXDC1
TNS4 ELMO2 KRT8 PIGT IBTK CA5B CYP4B1 NUP210 FTO GTF3C6 CTC1 GAA DRC3 RABL3 IL13RA1 RAB5C SLC7A2 ARL4D KTN1 IGSF1 PNPLA2 BCAM PLAC1 NACC2 GALNT10
OTULINL DGKD RERE CAPN12 TOMM34 ADSS1 MAPT WASL PLOD2 SLC25A52 CPQ ARRB1 LPIN2 P4HTM CAPG FASN SETBP1 IDS ESRRG RNF39 BZW1 FAM177A1 NBEA DUSP10 ATF7IP2
RIPOR1 BBOF1 CTBS PSD4 NTN4 TMEM91 TBC1D10A PTPN3 PGAP3 CSGALNACT2 PPP1R11 RIPK3 UGCG DYNLRB2 PAWR IRF6 KLHL5 ASPH SPINT2 ZDHHC21
